YY1 GM12892 HG19
Homo sapiens, ChEA3, ENCODE ChIP-seq library

Content: genes bound by the factor in one ENCODE ChIP-seq experiment

Putative targets (864):
FLVCR1-DT, MRPS12, NIFK, YTHDF1, KIF11, RNF185, PIGV, XAB2, THSD1P1, COPZ1, CDK5RAP1, RNF26, CEBPZ, AK9, MND1, NDUFS7, PSMD4, EBI3, WDR12, UBA52, TMEM129, NCKAP1L, SAP30BP, ADH5, PRDM10-DT,
FGF14-IT1, HOOK2, RPAIN, SIK3, ZKSCAN7, INO80B-WBP1, MRPS7, FRA10AC1, RBSN, R3HCC1, EXTL3, RASA1, TMA7, MPHOSPH10, SRP72, USP25, ALG5, BUD13, MRPL37, PCNP, MPI, WASHC2EP, RRP7BP, STK11, TRIM33,
TXNL4A, NXF1, SPATA20, MEAF6, IDH3G, VTI1A, MRPS26, GSTM1, VEZT, ZNF317, TAOK3, SAP18, MRPL52, ZFAT, UNC50, TMEM35B, MRPS27, SBDS, KAT8, NDUFA10, RARS2, SCARB1, METTL3, CARF, SNX13,
NUDT21, PPM1D, ZNF35, BOLA1, UQCR10, BTG1, RBM4B, FAM86DP, PSMB7, TMED10, RBM15, ADAT2, PEX13, RPL35, ZNF484, KLC4, MAGT1, ZSCAN12, BAX, EIF1AX, ARFGEF2, FIBP, SCAMP1, TIMM21, IFI16,
RPS3A, ZNF331, SMG5, RPS6KA4, DHODH, SCMH1, TRAPPC6A, MANEAL, MBIP, STX18, LYPLA2, IER3IP1, CIAO3, CDK7, KLHL42, COQ5, NUF2, MAPK6, ALKBH4, UQCRFS1, ENDOD1, GLRX3, IDH3B, SPEF1, ARL10,
ZNF573, EIF3D, NUFIP2, MAP2K7, NACC1, ALG12, RPAP2, LRRC8A, ERMAP, DEDD, POLR1H, AP1M1, RALGAPA1, BSDC1, VPS13D, ACTR3B, DENND4A, PDF, DUSP18, RPL21, ZNF552, ZNF8, SMG7-AS1, RPL21P28, TACO1,
CNOT3, MTMR8, ING4, RPS27, ARPP19, FARSA, PPIH, ACTR5, NOL11, ZNF621, NDUFB1, SLC39A9, TCERG1, NDUFS3, MRPL47, COA3, COPS7B, FBXO45, BLZF1, LIN7B, PFDN5, MIR1538, SGTA, GLMN, VPS11,
COX5B, DUT, SLAMF7, KIAA1143, SLC10A7, GPKOW, SAE1, LSP1, SNX27, ERBB2, TIMM9, GHRL, TOP3B, PGS1, DTL, TSR2, ATP5PO, NEK4, SPC24, DESI2, MAU2, RAD9B, MCMBP, ORC6, TTC27,
ACBD3, CAMTA2, ECE2, ZNF182, ZRSR2, GNPAT, CASP10, GTSE1, TMEM126B, ELP4, PLEKHM3, MRPS11, DPP9, TMEM128, BPTF, UNC13A, NUP188, UBE3B, AKAP10, CSTF2T, ATXN7L1, RPS15A, PNKD, MRPS10, VEZF1,
AFG2A, MRPS31, CTNNB1, CCDC13, LONP1, CENPU, ABL2, RPL30, CASC2, TTC1, EXOSC7, SPG7, PKM, NCBP2, SMG6, EXOC7, FAM234A, MRPL42, DHX8, RPS9, CCT6A3P, DHX35, MTERF4, SFSWAP, INSIG2,
NEK9, ZNF132, SNX14, ZNF815P, HNF1B, SRP68, CDK5RAP2, RANBP10, RPL7L1, TRMT61B, SSR3, SNRPF, POLE4, AP5M1, UROD, PALB2, SNRNP40, ZNF594, GTPBP1, COG2, MFN1, SUV39H1, INTS13, METTL2A, AFMID,
FNDC3A, RNASEH2A, SKAP2, RPL14, RFT1, INTS8, SLC14A2, PSMC6, MAD1L1, ATE1, GLYCTK, ATG16L2, PRKRIP1, VPS29, VPS8, VMA12, RNF115, ERP29, TMEM135, ZBTB4, MMACHC, PRPF38A, NSL1, TRAPPC8, SF3B2,
USP46, PGD, KCTD5, POP5, DNAJC27, TTC21B, SPC25, BLTP2, PHIP, METTL2B, RPL41, KRR1, TAF3, GUSB, RSL1D1, RSAD1, NFAT5, EME2, HSD17B10, ARFGEF1, CCDC150, CCT6B, OTUD6B, WDR37, UBN2,
IBA57, INTS3, CLEC2D, BTF3, ITGAL, SLC7A6OS, BUB1B, ALG10B, DNTTIP2, PPP6C, KANSL3, ACOX3, ZNF148, COX6A1, TFIP11, FBXO31, PMF1, TYW3, TP53, ZFAND1, ATXN1L, ZSWIM6, QARS, CREBL2, PIN1,
VIRMA, CCDC40, RAB24, ANAPC11, FAHD2A, DHTKD1, SF3A3, ERCC8, NECAP1, RBM28, COMMD9, PPCS, FUZ, TBXAS1, SNX5, RAB9A, REXO1, PTPN9, TPK1, SPAG8, SDHAP3, NAA20, MDP1, COA4, EXOSC1,
TOR1A, SYPL1, GAPDH, TUT1, INO80B, SEPTIN8, SEC23IP, FEN1, STK11IP, MAEA, GGPS1, GNPTG, POLR1C, DOCK7, ZNF277, MRPL50, SASS6, NME7, NRBP1, PAFAH2, GATC, MCEE, CCT6A2P, UPF3B, SPATA24,
POLR2D, WBP2NL, SIRT6, GON4L, SCYL3, RACGAP1, CENATAC, ABCF3, SF3B1, EEF1A1, NECAP2, TEX9, SLC35A1, CWC22, CCT6A, POLR2L, VAMP1, MRPL11, PFN2, UTP4, SNHG8, UBFD1, SKIC8, DCTN5, PPP4R3A,
ZKSCAN8, COMT, MRPS14, ZNF585B, CRLS1, BBS4, MIR3928, BRF2, RBBP6, ENTREP3, COMMD1, PWP1, ZNF582, RPL22, RAB1A, CHD2, NEAT1, PRMT7, NHLRC1, NELFB, RPL34, INKA2, ZNF14, RAB4A, HASPIN,
LUC7L3, NAA35, SLC25A44, TMEM39A, RRP7A, SCFD1, JMJD4, INO80, H3P6, NOSIP, MED25, MIR718, ATN1, PEX10, CALM1, URM1, POFUT1, ZSCAN26, NAXD, IL2RB, BIRC5, CHD8, KNL1, SLC20A1, XTBD1,
ICE2, FBXO36, FAM120AOS, DCAKD, IAH1, PCGF1, RAB28, UBXN2A, PLD3, YIPF3, MRPL49, HELZ, GPATCH4, MIER2, FAHD1, TOR1B, RPL7A, SYF2, RIT1, GCN1, KBTBD3, BCAS2, LY9, SMS, ERCC4,
TSC1, RACK1, VTA1, FEM1A, ZNF2, EXOC4, RSRC1, EZR, NEURL2, CCDC28B, UBE2I, PCDHGA7, ARMCX4, AURKAIP1, CHAMP1, NTHL1, GLOD4, PDCD5, C2CD3, TOGARAM1, NCOR1, RWDD3, KLHL26, TRPC4AP, PTPN1,
SNRPE, ALKBH3, FNTA, RPS11, PMF1-BGLAP, BPHL, SF3B3, MTA1, EEFSEC, NUP133, ZNF513, HNRNPR, ERI3, TAOK2, NDUFAF1, NDUFA3, PICK1, MICOS10, SMARCC2, LARS2, ATF7IP2, IQCC, CEP72, B4GALT7, ZC3H12A,
ACP2, MECP2, TSG101, TEKT4P2, CCDC167, SEC22B, TMEM42, GRPEL1, DICER1, RMDN3, CSTF2, TMEM134, RPL29, LSM14A, RPL23A, CRAMP1, GLYR1, ZNF230, ZSWIM7, NEMF, FAM86EP, SNAP25, HIF1AN, SSNA1, AKIRIN1,
ZCCHC4, KYAT1, ACTN4, ZNF559-ZNF177, DDA1, GLT8D1, TOLLIP, CLNS1A, CGGBP1, CTNS, RNF181, SIRT2, MAGOHB, TAB1, SIN3B, PRELID1, SNRNP200, RPRD1B, H3-3A, SPTLC1, ZNF292, ZNF587, COPS6, QRICH1, PPA1,
PEX6, SMARCC1, ATP6V1G1, GPBP1, SCO1, PPP2R3B, PTAR1, RPS28, GGA2, IRAK1, RRP15, RAB8A, XPO4, PEX7, IFI44, TAF8, FEZ2, PCDHGA10, CCDC77, ATP6AP1, MARCHF6, CRTC3, SAFB, ZNF25, MTHFD2L,
ZC3H7B, MIEF1, SCAP, MRPS2, ZNF160, TVP23B, GPR176, GNAL, PSMG1, NDUFA7, GET4, TFRC, NIP7, EXD3, POLL, TMEM185B, PSMD5, KBTBD4, BOLA3, HIGD2B, SURF1, VPS50, FKRP, IL12RB1, INTU,
WDR90, DNLZ, NUFIP1, RRAGA, ERICH6, MICALL2, SNU13, NDUFA2, LRRC41, RIIAD1, UBE2V2, FGFR1OP2, SMARCD1, BAZ1B, ZRANB3, SEC23A, POLG2, ECI1, PRDM4, H2AZ1, HUS1, KIF15, LRIG2, MDM4, SLC25A46,
COX16, ADPGK, GTF3C1, LETMD1, OAZ1, ZWINT, TRIAP1, TXNDC17, DLG5, SEC14L1, MRPL39, MCPH1, APOOL, MRPS28, MTMR1, IWS1, MCU, MRTO4, ZNF830, RUFY1, FHIP1B, DDX51, RPL35A, CWC27, FASTKD4,
NCOA2, ATP9B, PTPN22, IFNAR1, KIF9, NOP58, HSD17B4, RGS1, PREB, ZNF784, VPS72, MRPL36, ZBTB21, HIGD2A, KLHL18, WASHC4, MRPL58, PSMA2, SLAIN2, ZSWIM1, KBTBD8, UBE2G1, SRPRA, BBS10, ATP5F1C,
SNHG20, ZNF134, NELFCD, GATB, SIVA1, LINC00526, YES1, EMC6, TNKS2, RPS26, PLOD3, SOCS4, THAP4, CHCHD1, AGPS, WDR20, RPL19, EXOC5, VBP1, ZNF577, POLD3, CSNK2A1, KIF22, ZNF417, EMC1,
EIF2S3, SLC5A6, POLDIP2, CHTF8, XPC, ZKSCAN4, PRCC, NUDT13, MORC4, CDK5RAP3, CPAP, LIN7C, ADSL, RPE, MORN1, RPL39, TAF11, WDR48, ZNF551, DTWD1, CDC26, FAM86FP, ZNF408, CEP350, DTX3,
NDUFS6, CSTF3, EXOSC3, SAP30, PDS5B, SPHK2, ABT1, GIT2, SNRPB2, ST3GAL3, TBL3, PYGO2, PCMTD1, TAPT1-AS1, SLC39A3, PKD2L2, MRFAP1, RPLP0, H4C1, ATPAF1, TAPT1, FAM86HP, RRN3, LRRFIP2, ANAPC2,
ORC3, SMG8, COX7B, NIPBL, MRPL46, RPRD1A, IARS1, RRM1, ARHGAP30, CHCHD5, RPS14, FTO, SURF2, STAMBP, ASB1, EXOC2, CCDC25, ITFG1, TMEM126A, ZNF154, CHD4, PTPDC1, BCLAF1, AIP, GEMIN6,
DRG2, BPGM, DOLK, TAB3, SPNS1, TRIP4, ZNF227, CCDC157, TMEM131, FBXL18, SLC7A5P2, KMT2A, CNNM4, CNOT1, BTRC, EIF4H, SMC4, GPBP1L1, ZNF346, ZNF226, DDX46, CDKN2AIP, ATPAF2, USP30, PAPOLA,
TMEM167B, PRPF4, PPP2R3C, RNF114, DSTYK, L3MBTL2, NAPB, WASL, CARD8, TCEA1, YTHDF3, FIG4, ATP5IF1, PCID2
